Organism: Homo sapiens
Source: miEAA, miRTarBase mature

microRNAs (19):
- hsa-miR-3663-5p
- hsa-miR-6764-5p
- hsa-miR-6741-3p
- hsa-miR-6131
- hsa-miR-4755-3p
- hsa-miR-1307-3p
- hsa-miR-4638-5p
- hsa-miR-4284
- hsa-miR-1281
- hsa-miR-6778-3p
- hsa-miR-1304-3p
- hsa-miR-6840-3p
- hsa-miR-6890-3p
- hsa-miR-6722-5p
- hsa-miR-4485-5p
- hsa-miR-4772-3p
- hsa-miR-1915-3p
- hsa-miR-4726-3p
- hsa-miR-498-5p

microRNA set: TMIGD2
